Lymphoid cells, Adrenal
Homo sapiens, ScType database

Tissue: Adrenal

Expressed markers (15):
- PRF1 (perforin 1)
- RP11-94L15.2
- GNLY (granulysin)
- TRAT1 (T cell receptor associated transmembrane adaptor 1)
- SH2D1A (SH2 domain containing 1A)
- KLRC3 (killer cell lectin like receptor C3)
- ZNF831 (zinc finger protein 831)
- CD3E (CD3 epsilon subunit of T-cell receptor complex)
- GZMH (granzyme H)
- XCL1 (X-C motif chemokine ligand 1)
- DTHD1 (death domain containing 1)
- IGHD (immunoglobulin heavy constant delta)
- IL2RB (interleukin 2 receptor subunit beta)
- GZMA (granzyme A)
- THEMIS (thymocyte selection associated)
